# Fibroblasts

Organism: Homo sapiens
Source: Enrichr library PanglaoDB Augmented 2021
Set type: marker genes of a cell type
Resource: https://panglaodb.se/

Genes (232):
ABI3 ABI3BP ACKR3 ACTA2 ACVRL1 ADAM33 ADAMTS10 ADAMTS2 ADAMTS5 ADAMTSL1 ADGRL4 ANGPTL2 ARAP1 ASPN BGN C1QTNF1 C1QTNF5 C1R C1S CCDC80 CCL11 CCL19 CCN2 CCN4 CCR2
CD248 CD300E CD40 CD44 CD55 CDH11 CEBPB CELA1 CKAP4 CLEC14A CLEC3B COL12A1 COL13A1 COL14A1 COL15A1 COL16A1 COL1A1 COL1A2 COL3A1 COL4A1 COL4A2 COL4A3 COL4A4 COL5A1 COL5A2
COL5A3 COL6A1 COL6A2 COL6A3 COL7A1 COL8A1 COPZ2 COX7A1 CTHRC1 CTSK CXCL12 CXCL14 CXCL3 CXCL8 CYBRD1 CYP1B1 DAB2 DCN DDR2 DKK1 DKK3 DPEP1 DPT EDN3 EDNRA
EFEMP1 EFEMP2 EGR1 ELN EMILIN1 EN1 ENO3 ENTPD2 ERCC1 FABP4 FAM180A FAP FBLN2 FBLN5 FBLN7 FBN1 FGF2 FGR FIBIN FKBP10 FKBP7 FLI1 FMO2 FMOD FN1
FNDC1 FOSB FOSL2 FOXF1 FRZB FSTL1 GJB2 GREM1 GSN GSTM5 HAS1 HCK HGF HHIP HIF1A HSPB6 HTRA1 HTRA3 IGF1 IGFBP3 IGFBP6 IGFBP7 IL1R1 IL34 IL6
INMT ISLR ITGAL ITGBL1 ITIH5 KLF2 KLF4 KLF6 KLF9 LAMA2 LAMA4 LAMB1 LAMC1 LMOD1 LOX LRRK1 LTBP2 LUM MDK MEDAG MEOX1 MFAP4 MFAP5 MGP MMP14
MMP2 MMP3 MRGPRF MXRA5 MYL9 NFAT5 NFATC1 NFKB1 NGF NID2 NNMT NOX4 NR2F6 NR4A1 NR4A2 NT5E OAF OLFML2B OLFML3 P4HA1 P4HTM PALLD PAMR1 PBX1 PCDH18
PCSK6 PDGFRA PDGFRB PENK PI16 PIP4K2A PKD2 PLAC9 PLSCR4 PODN POSTN PRG4 PRKCD PRRX1 PTCH1 PTX3 RARRES2 RIPK3 RUNX1 S100A4 SCARA5 SERPINB10 SERPINH1 SGCD SLC6A13
SLIT3 SNHG18 SOD3 SPARC SPON2 SRPX2 SSC5D STAT3 SULF1 SVEP1 SYNPO2 TAGLN TBX18 TBX20 TCF21 TCF4 TEK THBS2 THY1 TIMP3 TNFRSF1B TNS1 TNXB TREML4 TWIST2
UCP2 VCAM1 VEGFA VIM VTN WIF1 ZEB2
